GO term: phosphatidylcholine flippase activity
Species: Candida tropicalis MYA-3404
Database: Gene Ontology annotations
Description: Catalysis of the movement of phosphatidylcholine from the exoplasmic to the cytosolic leaflet of a membrane, using energy from the hydrolysis of ATP.
Identifier: GO:0140345
Synonyms: phosphatidylcholine flippase activity (exoplasmic to cytosolic leaflet)
Parent terms: is a phosphatidylcholine intramembrane carrier activity; is a glycerophospholipid flippase activity
Aspect: molecular function
Evidence codes: IEA electronic annotation

Genes annotated directly (2):
- CTRG_00286 (pleiotropic drug resistance family ABC transporter): enables, IEA
- CTRG_05269 (aminophospholipid-translocating P4-type ATPase): enables, IEA
